# pantothenate metabolic process

Organism: Homo sapiens
Source: Harmonizome dataset GO Biological Process Annotations 2015
Set type: biological process

The chemical reactions and pathways involving pantothenate, the anion of pantothenic acid, the amide of beta-alanine and pantoic acid. It is a B complex vitamin that is a constituent of coenzyme A and is distributed ubiquitously in foods. (Gene Ontology, GO_0015939)

Genes (12):
AASDHPPT, COASY, FASN, PANK1, PANK2, PDZD11, PPCDC, PPCS, SLC25A16, SLC5A6, VNN1, VNN2

Link: http://amigo.geneontology.org/amigo/term/GO:0015939
